ZBTB6 (zinc finger and BTB domain containing 6)
Homo sapiens, ChEA3 tissue library, lymphatic

Content: genes co-expressed with the factor in samples of this tissue

Co-expressed genes (300):
SDE2 KDM7A ZNF280C PSEN1 RNF111 KCTD18 PAPOLG ATP13A3 ZNF284 ZNF92 ZNF24 TRIM32 ZNF681 ZNF416 CEP192 NONOP2 RP11-573M3.3 RP11-712B9.6 COX15 ARFGEF2 RP11-383J24.2 PPM1D MGAT4EP EBAG9P1 RP11-684B2.3
TUBB4BP2 SNRPGP4 CTD-2623N2.3 ZNF543 ZNF562 IGKV1D-16 RP1-223H12.5 OR52U1P KRT8P34 ZNF624 RBBP8P1 RP11-212D19.5 MAPK6P3 RP11-30L15.4 AL132640.1 RPL7AP10 AP000662.9 RP5-1073F15.1 RP4-673D20.5 PSMD10P1 BCLAF1P2 MIPEPP1 RP11-829H16.5 RP11-544M22.3 RPS4XP14
KLF3P1 RP11-417N10.5 OR7E128P CTBP2P4 OR10AE1P SDHDP2 RP11-792A8.3 NDUFB8P2 RP11-491H9.4 NDUFA8P1 MKI67P1 AC010522.1 IFNA5 RP11-378G13.2 AC006195.2 RPL26P35 BACH1 NECAP1 RP11-142L1.3 AC016894.1 MTNR1B CYCSP32 AANAT ARHGAP19-SLIT1 MYL12BP2
AC062016.2 RP11-109M19.4 CTBP2P6 CCDC62 STX8P1 RP11-883G10.1 AL590762.11 CTB-10G5.1 AK3P3 TRAJ30 TBX4 TLK1 LHX4 MTND4P23 TRAJ17 AP001258.5 ZBTB21 HMGN1P36 RP11-807E13.2 EIF2S2P5 PLSCR2 GPBP1L1 CCDC77 BNIP3P27 RP11-588L15.1
PXT1 TRAJ4 POU5F1P6 VEZF1 ENPP7P8 IGKV1D-27 RP11-114G11.3 PTH2R AC013267.1 RP11-314N13.10 HSF5 RP11-383F6.1 CNBD2 RPS20P15 ZNF519P4 MEGF11 TSGA10 LTV1P1 PABPC1P3 RP11-46H11.2 UBE2CP2 RP3-437C15.1 DNAI3 RP11-718B12.5 RP11-708L7.9
CHST10 RP5-1022E24.6 NSD3 CYCSP55 GAPDHP62 RP11-1109M24.14 UPF3AP3 RP11-15P13.1 RPL34P6 RP11-428L21.2 ART1 CTDSPL2 CLDN20 ZNF175 VRTN CTHRC1P1 KIF3A RPL23AP35 RP11-478C6.4 CTC-359D24.3 CTC-308K20.4 RP1-27O5.3 MTND3P1 FAM221B RP11-96O20.4
RP11-77K12.7 RP11-300D11.3 AL355480.2 RP4-631H13.6 TENT4B UTP15 RP11-423E7.1 AC011742.3 AP1S3 FAM197Y6 CD84 RP11-438J1.1 CTC-512J12.7 TEX10 RP11-406H23.5 CTR9 PIWIL2 RPS3P2 RP1-37M3.8 RPS17P5 RP11-182I10.1 CLN8 UBE3D GDPD4 IGKV3D-20
RP11-545M17.2 IL1A RPL12P18 NUCLEOLINP1 SLC18A1 CLEC9A CTD-3116E22.6 COX7CP1 PLEKHA8 FRMD7 AGGF1P8 FAM228A PRMT8 UTP25 TRAJ8 CWF19L2 NDUFB5P1 CTD-2370N5.3 RP11-368M16.3 AC073657.1 SRSF12 AL353662.1 RIT1 ZNF445 GS1-124K5.10
CH17-60O17.11 IGHVII-44-2D AC008522.1 NUBP1 RP3-391O22.3 RP5-837O21.2 MYL7 AC107081.1 PABPC1L2A CLN6 CTB-20D2.1 RP11-322D14.1 AL645728.1 RPS15AP10 GPR25 MDGA1 RP1-272E8.1 SLC60A1 TNFAIP6 RP11-420K14.3 CDH10 HNRNPA1P3 AC008746.5 PIGHP1 AL596220.1
TMED11P RP11-29H23.5 RP3-342P20.2 SUN3 OR8S1 BBIP1 RP11-692M12.5 HNRNPRP1 PABPC1P1 AC079248.1 CYP2B7P CTD-2349B8.1 TRAJ10 TMPPE SMTNL1 ZNF180 ZG16 OR7E115P INTS2 ZNF365 TRAV8-6 AC004824.1 AC004824.2 HIVEP2 CTA-276O3.4
AKR1B10P2 DPPA3 RUBCN FARP2 CTD-2262B20.1 SIRT1 FAM197Y2 APC CH507-236L23.2 CH507-338C24.2 RBMY2FP NEK4 CNOT6 PIK3CB RP11-267N12.2 TPM4P1 RBAK RPL35P2 IGSF9B AC092933.4 AL356289.1 ZNF85 RP3-468K18.6 THAP6 RPS20P31
RHOT1 ZNF430 RP11-253I19.4 FTLP10 GLIS3 MTCO2P2 SINHCAFP1 USP37 DPP8 RP11-428G5.7 ZNF606 RP11-386I23.1 PIAS1 HEATR6 RAB7B CLIP1 ASLP1 CTC-454I21.3 PAIP1P1 RP11-333E13.2 RP11-401N16.2 EIF4A2P2 CADM4 RP11-201O14.2 ERN2
